Set: PMC193774__F3
Species: Homo sapiens
Database: Harmonizome dataset PFOCR Pathway Figure Associations 2023
Description: Metabolic map showing relative expression ratios (intensity of TF5015 versus that of W3110) of transcript levels in the central metabolic pathway (A) and the threonine biosynthetic pathway (B) (Pathway Figure Optical Character Recognition, )
Study: PMC193774
Link: https://pfocr.wikipathways.org/figures/PMC193774__F3.html
Set type: pathway

Genes (8):
ACE, CIT, MET, RPIA, SDHA, SDHB, THRA, THRB
